# copper ion transmembrane transport

Organism: Canis lupus familiaris
Source: Gene Ontology annotations
Aspect: biological process
Evidence codes: IBA biological aspect of ancestor; IEA electronic annotation

The directed movement of copper cation across a membrane.

Genes annotated directly (4):
- SLC11A2 (solute carrier family 11 member 2): involved in, IEA
- SLC31A1 (solute carrier family 31 member 1): involved in, IEA; IBA
- SLC31A2 (solute carrier family 31 member 2): involved in, IEA
- SLC46A3 (solute carrier family 46 member 3): involved in, IEA

Further genes annotated to more specific terms (2):
- ATP7A (ATPase copper transporting alpha)
- ATP7B (ATPase copper transporting beta)

Identifier: GO:0035434
Synonyms: copper cation transmembrane transport; copper ion membrane transport
Parent terms: is a copper ion transport; is a monoatomic cation transmembrane transport
Child terms with annotated genes: plasma membrane copper ion transport (1); copper ion export (2)
